GOCC_RIBONUCLEASE_P_COMPLEX
Mus musculus, MSigDB 2026.2.Mm, GO cellular component

ribonuclease P complex

Exact source: GO:0030677

Members (16):
Rpp38, Rprl3, Rpp40, Rpph1, Hsd17b10, Rpp21, Pop4, Rpp30, Prorp, Rpp25, Pop5, Pop1, Pop7, Rprl2, Rpp14, Trmt10c
